antigen processing and presentation of endogenous peptide antigen via MHC class I
Bos taurus, Gene Ontology annotations

The process in which an antigen-presenting cell expresses a peptide antigen of endogenous origin on its cell surface in association with an MHC class I protein complex. The peptide antigen is typically, but not always, processed from a whole protein. Class I here refers to classical class I molecules.

Identifier: GO:0019885
Synonyms: endogenous peptide antigen processing and presentation via MHC class I
Parent terms: is a antigen processing and presentation of peptide antigen via MHC class I; is a antigen processing and presentation of endogenous peptide antigen
Child terms with annotated genes: antigen processing and presentation of endogenous peptide antigen via MHC class I via ER pathway (14)
Aspect: biological process
Evidence codes: IEA electronic annotation; ISS sequence or structural similarity

Genes annotated directly (4):
- TAPBP (TAP binding protein): involved in, IEA
- LOC618733 (transporter 2, ATP-binding cassette, sub-family B (MDR/TAP)-like): involved in, IEA
- IDE (insulin degrading enzyme): involved in, IEA; ISS
- TAP2 (transporter 2, ATP binding cassette subfamily B member): involved in, IEA

Further genes annotated to more specific terms (14):
- BoLA (major histocompatibility complex, class I, A)
- AZGP1 (alpha-2-glycoprotein 1, zinc-binding)
- ULBP21 (UL16 binding protein 21)
- LOC783508 (UL16-binding protein 27-like)
- P13753
- E1BI37
- A0A3Q1NAG4
- G3X7K3
- LOC512672 (major histocompatibility complex, class I)
- G3N2K2
- ULBP13 (UL16 binding protein 13)
- LOC100336795 (UL16-binding protein 3)
- P13752
- ULBP17 (UL16-binding protein 17)
